phospholipase inhibitor activity
Homo sapiens, Harmonizome dataset GO Molecular Function Annotations

Stops, prevents or reduces the activity of a phospholipase, an enzyme that catalyzes of the hydrolysis of a phospholipid. (Gene Ontology, GO_0004859)

Link: http://amigo.geneontology.org/amigo/term/GO:0004859
Set type: molecular function
Association: gene-molecular function associations from curated gene annotations
Measurement: association by literature curation

Genes (12):
SCGB1A1, PINLYP, PDC, ANXA4, ANXA1, ANXA2, SNCB, ANGPTL3, ANXA3, APOC1, SNCA, ANXA5
